Pgr (progesterone receptor) (part 3 of 4)
Mus musculus, TFLink, small- and large-scale evidence

Targets, continued:
Pwwp2a, Pwwp2b, Pwwp3a, Pxdc1, Pxk, Pxmp4, Pxn, Pxylp1, Pycr1, Pycr2, Pycr3, Pygb, Pygl, Pygo2, Pym1, Pyroxd1, Pyurf, Qars1, Qdpr, Qki, Qrich1, Qser1, Qsox1, Qsox2, Qtgal,
Qtman, Qtrt1, Qtrt2, R3hcc1, R3hcc1l, R3hdm1, R3hdm2, R3hdm4, Rab10, Rab11a, Rab11b, Rab11fip1, Rab11fip2, Rab11fip3, Rab11fip4, Rab11fip5, Rab12, Rab13, Rab14, Rab15, Rab17, Rab18, Rab19, Rab1a, Rab1b,
Rab21, Rab22a, Rab23, Rab24, Rab25, Rab26, Rab28, Rab29, Rab2a, Rab2b, Rab30, Rab31, Rab32, Rab33b, Rab35, Rab36, Rab37, Rab3a, Rab3d, Rab3gap1, Rab3gap2, Rab3il1, Rab40b, Rab40c, Rab43,
Rab4a, Rab4b, Rab5a, Rab5b, Rab5c, Rab5if, Rab6a, Rab7, Rab7b, Rab8a, Rab8b, Rabac1, Rabep1, Rabepk, Rabgap1, Rabgap1l, Rabgef1, Rabggta, Rabggtb, Rabif, Rabl2, Rabl3, Rabl6, Rac1, Rac3,
Racgap1, Rack1, Rad1, Rad17, Rad21, Rad23a, Rad23b, Rad50, Rad51, Rad51ap1, Rad51b, Rad51c, Rad51d, Rad52, Rad54b, Rad54l2, Rad9a, Rad9b, Rae1, Raet1e, Raf1, Rai1, Rala, Ralb, Ralbp1,
Ralgapa1, Ralgapa2, Ralgapb, Ralgds, Ralgps1, Ralgps2, Raly, Ramac, Ramacl, Ramp2, Ran, Ranbp1, Ranbp10, Ranbp2, Ranbp3, Ranbp6, Ranbp9, Rangap1, Rangrf, Rap1b, Rap1gap, Rap1gds1, Rap2a, Rap2c, Rapgef1,
Rapgef2, Rapgef3, Rapgef4, Rapgef6, Rapgefl1, Raph1, Rara, Rarb, Rarg, Rarres2, Rars1, Rars2, Rasa1, Rasa2, Rasa3, Rasal1, Rasal2, Rasd1, Rasef, Rasgef1b, Rasgrf2, Rasgrp1, Rasgrp2, Rasgrp3, Rasl10a,
Rasl11a, Rasl11b, Rasl2-9, Rassf1, Rassf10, Rassf3, Rassf5, Rassf6, Rassf7, Rassf8, Rassf9, Raver1, Rb1, Rb1cc1, Rbak, Rbbp4, Rbbp5, Rbbp6, Rbbp7, Rbbp8, Rbbp8nl, Rbck1, Rbfa, Rbfox2, Rbis,
Rbks, Rbl2, Rbm10, Rbm11, Rbm12, Rbm12b1, Rbm12b2, Rbm14, Rbm15, Rbm17, Rbm18, Rbm19, Rbm20, Rbm22, Rbm25, Rbm26, Rbm27, Rbm33, Rbm34, Rbm38, Rbm39, Rbm4, Rbm41, Rbm42, Rbm43,
Rbm45, Rbm46, Rbm47, Rbm48, Rbm4b, Rbm5, Rbm6, Rbm7, Rbm8a, Rbms1, Rbms2, Rbmxl1, Rbp2, Rbp4, Rbpj, Rbpms, Rbpms2, Rbsn, Rbx1, Rc3h1, Rc3h2, Rcan1, Rcbtb1, Rcbtb2, Rcc1,
Rcc1l, Rcc2, Rccd1, Rce1, Rchy1, Rcl1, Rcn1, Rcn2, Rcn3, Rcor1, Rcor2, Rcor3, Rd3l, Rdh10, Rdh11, Rdh13, Rdh14, Rdh5, Rdm1, Rdx, Recql, Recql4, Recql5, Reep2, Reep3,
Reep4, Reep5, Reep6, Rela, Relch, Rell1, Rell2, Relt, Renbp, Repin1, Reps1, Reps2, Rer1, Rere, Resf1, Rest, Retn, Retreg1, Retreg2, Retreg3, Retsat, Rev1, Rev3l, Rexo1, Rexo2,
Rexo4, Rexo5, Rfc1, Rfc2, Rfc3, Rfc4, Rfc5, Rfesd, Rffl, Rfk, Rfng, Rft1, Rfwd3, Rfx1, Rfx3, Rfx5, Rfx7, Rfxank, Rfxap, Rgcc, Rgl1, Rgl2, Rgma, Rgmb, Rgp1,
Rgs1, Rgs12, Rgs16, Rgs19, Rgs2, Rgs20, Rgs3, Rgs6, Rgs9, Rhbdd1, Rhbdd2, Rhbdd3, Rhbdf1, Rhbdf2, Rhbdl2, Rheb, Rhebl1, Rhoa, Rhob, Rhobtb1, Rhobtb2, Rhoc, Rhof, Rhog, Rhoh,
Rhoj, Rhoq, Rhot1, Rhot2, Rhou, Rhov, Rhox8, Rhpn1, Rhpn2, Ribc1, Ric8a, Ric8b, Rictor, Rida, Rilp, Rilpl1, Rilpl2, Rimkla, Rimklb, Rims3, Rin1, Rin2, Rin3, Ring1, Rint1,
Riok2, Riok3, Riox1, Riox2, Ripk1, Ripk2, Ripk3, Ripk4, Ripor2, Rit1, Rita1, Rlf, Rlim, Rln1, Rmc1, Rmdn1, Rmdn3, Rmi1, Rmnd1, Rmnd5a, Rmnd5b, Rmp64, Rnase10, Rnase4, Rnaseh1,
Rnaseh2a, Rnaseh2b, Rnasel, Rnd1, Rnd2, Rnd3, Rnf10, Rnf103, Rnf11, Rnf111, Rnf113a1, Rnf113a2, Rnf114, Rnf115, Rnf121, Rnf122, Rnf123, Rnf126, Rnf128, Rnf13, Rnf130, Rnf135, Rnf138, Rnf139, Rnf14,
Rnf141, Rnf144b, Rnf145, Rnf146, Rnf149, Rnf150, Rnf157, Rnf166, Rnf167, Rnf168, Rnf169, Rnf170, Rnf182, Rnf185, Rnf187, Rnf19a, Rnf19b, Rnf2, Rnf20, Rnf215, Rnf216, Rnf217, Rnf220, Rnf224, Rnf225,
Rnf24, Rnf25, Rnf26, Rnf31, Rnf32, Rnf34, Rnf38, Rnf4, Rnf40, Rnf41, Rnf43, Rnf44, Rnf5, Rnf6, Rnf7, Rnf8, Rnft1, Rnft2, Rngtt, Rnh1, Rnmt, Rnpc3, Rnpep, Rnpepl1, Rnps1,
Ro60, Robo3, Rock1, Rock2, Rogdi, Rom1, Romo1, Ropn1l, Ror1, Ror2, Rora, Rorb, Rorc, Rp1, Rp2, Rp9, Rpa3, Rpap1, Rpap2, Rpap3, Rpe, Rpf1, Rpf2, Rpgr, Rpgrip1,
Rpgrip1l, Rph3al, Rpia, Rpl10, Rpl10a, Rpl11, Rpl12, Rpl13, Rpl13a, Rpl14, Rpl15, Rpl17, Rpl18, Rpl18a, Rpl19, Rpl21, Rpl22, Rpl22l1, Rpl23, Rpl23a, Rpl24, Rpl26, Rpl27, Rpl27a, Rpl28,
Rpl29, Rpl3, Rpl30, Rpl31, Rpl32, Rpl34, Rpl35, Rpl35a, Rpl36, Rpl36a, Rpl37, Rpl37a, Rpl38, Rpl39, Rpl3l, Rpl4, Rpl41, Rpl5, Rpl6, Rpl7, Rpl7a, Rpl7l1, Rpl8, Rpl9, Rplp0,
Rplp1, Rplp2, Rpn1, Rpn2, Rpp14, Rpp25l, Rpp30, Rpp38, Rprd1a, Rprd1b, Rprd2, Rprm, Rprml, Rps10, Rps11, Rps12, Rps13, Rps14, Rps15, Rps15a, Rps16, Rps17, Rps18, Rps19, Rps19bp1,
Rps2, Rps20, Rps21, Rps23rg1, Rps24, Rps26, Rps27, Rps27a, Rps27l, Rps28, Rps29, Rps3, Rps3a1, Rps4x, Rps5, Rps6, Rps6ka1, Rps6ka2, Rps6ka3, Rps6ka5, Rps6kb1, Rps6kb2, Rps6kc1, Rps7, Rps8,
Rps9, Rpsa, Rptn, Rptor, Rpusd2, Rpusd3, Rpusd4, Rraga, Rragc, Rragd, Rras, Rras2, Rrbp1, Rreb1, Rrm1, Rrm2, Rrm2b, Rrn3, Rrp1, Rrp12, Rrp15, Rrp1b, Rrp36, Rrp7a, Rrp8,
Rrp9, Rrs1, Rsad1, Rsad2, Rsbn1, Rsbn1l, Rsf1, Rsl1, Rsl1d1, Rsl24d1, Rsph1, Rsph10b, Rsph3a, Rsph3b, Rsph9, Rsrc1, Rsrc2, Rsrp1, Rsu1, Rtca, Rtcb, Rtel1, Rtf1, Rtf2, Rtl4,
Rtl6, Rtl8b, Rtn2, Rtn3, Rtn4, Rtn4rl1, Rtraf, Rubcn, Rubcnl, Rufy2, Rufy3, Rundc1, Rundc3a, Runx1t1, Runx2, Runx3, Rusc1, Rusc2, Rusf1, Ruvbl1, Ruvbl2, Rwdd1, Rwdd2a, Rwdd2b, Rwdd3,
Rwdd4a, Rxra, Rxrb, Rxylt1, Ryk, S100a1, S100a10, S100a11, S100a13, S100a14, S100a16, S100a3, S100a4, S100a6, S100a7a, S100a8, S100pbp, S1pr2, Saal1, Sac3d1, Sack1a, Sack1b, Sack1d, Sack1e, Sack1g,
Sack1h, Sacm1l, Sacs, Sae1, Safb, Safb2, Samd1, Samd10, Samd13, Samd5, Samd8, Samd9l, Samhd1, Samm50, Samtor, Sanbr, Sap30, Sap30bp, Sap30l, Sapcd2, Sar1a, Sar1b, Saraf, Sardh, Sarnp,
Sars1, Sars2, Sart1, Sart3, Sash1, Sass6, Sat1, Satb1, Satb2, Sav1, Saxo2, Saxo6, Sbds, Sbf1, Sbf2, Sbk2, Sbk3, Sbno1, Sbno2, Sbsn, Sc5d, Scaf1, Scaf11, Scaf4, Scaf8,
Scai, Scamp2, Scamp3, Scamp4, Scamp5, Scand1, Scap, Scara5, Scarb1, Scarb2, Sccpdh, Scd1, Scfd1, Scfd2, Scg2, Scg3, Scg5, Scin, Sclt1, Scly, Scmh1, Scml2, Scn1b, Scn2a, Scn5a,
Scnm1, Scnn1a, Scnn1b, Scnn1g, Sco1, Scoc, Scp2, Scpep1, Scrib, Scrn1, Scrn2, Scrn3, Scyl1, Scyl2, Sdad1, Sdc1, Sdc2, Sdc4, Sdcbp, Sdcbp2, Sdccag8, Sde2, Sdf2l1, Sdf4, Sdha,
Sdhaf2, Sdhaf3, Sdhaf4, Sdhb, Sdhc, Sdhd, Sdk1, Sdk2, Sdr39u1, Sdr42e1, Sec11a, Sec11c, Sec13, Sec14l1, Sec14l2, Sec14l4, Sec14l5, Sec16a, Sec16b, Sec22a, Sec22b, Sec22c, Sec23a, Sec23b, Sec23ip,
Sec24a, Sec24b, Sec24c, Sec31a, Sec31b, Sec61a1, Sec61a2, Sec61b, Sec61g, Sec62, Sec63, Secisbp2, Secisbp2l, Sectm1b, Seh1l, Sel1l, Selenbp1, Selenof, Selenoh, Selenoi, Selenok, Selenom, Selenon, Selenoo, Selenop,
Selenos, Selenot, Selenow, Sem1, Sema3b, Sema3c, Sema3f, Sema3g, Sema4a, Sema4b, Sema4c, Sema4d, Sema6a, Sema6b, Sema6c, Sema7a, Senp1, Senp2, Senp3, Senp5, Senp6, Senp7, Senp8, Sephs1, Sephs2,
Sepsecs, Septin10, Septin11, Septin2, Septin7, Septin8, Septin9, Serac1, Serbp1, Serf1, Serf2, Serhl, Serinc1, Serinc3, Serinc4, Serinc5, Serp1, Serpina16, Serpina3i, Serpina3n, Serpina5, Serpinb12, Serpinb1a, Serpinb3a, Serpinb5,
Serpinb6a, Serpinb6c, Serpinb8, Serpinb9, Serpine1, Serpine2, Serpinf1, Serpinh1, Serpini1, Sertad1, Sertad2, Sertad3, Sertad4, Sesn1, Sesn2, Sesn3, Sestd1, Set, Setbp1, Setd1a, Setd1b, Setd2, Setd3, Setd5, Setd6,
Setd7, Setdb2, Setmar, Setx, Sez6l2, Sf1, Sf3a1, Sf3a2, Sf3a3, Sf3b1, Sf3b3, Sf3b4, Sf3b6, Sfmbt1, Sfmbt2, Sfpq, Sfr1, Sfrp1, Sfrp4, Sfswap, Sft2d1, Sft2d2, Sftpd, Sfxn1, Sfxn2,
Sfxn4, Sfxn5, Sgf29, Sgip1, Sgk1, Sgk3, Sgms1, Sgms2, Sgo1, Sgo2, Sgpl1, Sgpp1, Sgpp2, Sgsh, Sgsm1, Sgsm2, Sgta, Sgtb, Sh2b2, Sh2b3, Sh2d4a, Sh2d6, Sh3bgrl, Sh3bgrl3, Sh3bp1,
Sh3bp2, Sh3bp4, Sh3bp5, Sh3bp5l, Sh3d19, Sh3gl1, Sh3glb1, Sh3kbp1, Sh3pxd2a, Sh3rf1, Sh3rf2, Sh3rf3, Sh3tc1, Sh3tc2, Shank2, Sharpin, Shb, Shc1, Shc4, Shcbp1, Shcbp1l, Shf, Shfl, Shisa4, Shisa5,
Shisal2a, Shld1, Shld2, Shmt1, Shoc2, Shox2, Shprh, Shq1, Shroom1, Shroom3, Siae, Siah1a, Siah1b, Siah2, Sidt1, Sidt2, Sigirr, Siglec15, Sigmar1, Sik1, Sik2, Sik3, Sike1, Sil1, Sim1,
Simc1, Sin3a, Sipa1, Sipa1l1, Sipa1l3, Sir2l1, Siral2, Sirt1, Sirt2, Sirt3, Sirt4, Sirt6, Siva1, Six1, Six2, Six5, Ska1, Ska2, Ska3, Skap2, Ski, Skic3, Skic8, Skil, Skint11,
Skp1, Skp2, Slain1, Slain2, Slamf9, Slbp, Slc10a3, Slc10a6, Slc10a7, Slc11a1, Slc11a2, Slc12a2, Slc12a3, Slc12a4, Slc12a6, Slc12a7, Slc12a8, Slc13a2, Slc13a4, Slc14a1, Slc15a2, Slc15a4, Slc15a5, Slc16a1, Slc16a10,
Slc16a11, Slc16a12, Slc16a13, Slc16a14, Slc16a3, Slc16a4, Slc16a5, Slc16a6, Slc17a5, Slc17a9, Slc19a1, Slc19a2, Slc19a3, Slc1a4, Slc1a5, Slc20a1, Slc20a2, Slc22a1, Slc22a15, Slc22a21, Slc22a23, Slc22a4, Slc22a5, Slc23a2, Slc24a3,
Slc25a11, Slc25a15, Slc25a16, Slc25a17, Slc25a19, Slc25a20, Slc25a21, Slc25a22, Slc25a23, Slc25a25, Slc25a26, Slc25a27, Slc25a28, Slc25a29, Slc25a3, Slc25a30, Slc25a32, Slc25a33, Slc25a35, Slc25a36, Slc25a38, Slc25a39, Slc25a4, Slc25a40, Slc25a42,
Slc25a44, Slc25a45, Slc25a46, Slc25a48, Slc25a51, Slc25a53, Slc26a11, Slc26a2, Slc26a6, Slc26a8, Slc27a2, Slc27a4, Slc27a6, Slc28a2, Slc28a2b, Slc29a1, Slc29a2, Slc29a3, Slc2a12, Slc2a3, Slc2a6, Slc2a8, Slc30a1, Slc30a3, Slc30a4,
Slc30a5, Slc30a6, Slc30a9, Slc31a1, Slc31a2, Slc33a1, Slc33a2, Slc34a2, Slc35a1, Slc35a2, Slc35a3, Slc35a4, Slc35a5, Slc35b1, Slc35b2, Slc35b3, Slc35b4, Slc35c1, Slc35d1, Slc35d2, Slc35e1, Slc35e2, Slc35e3, Slc35f5, Slc35f6,
Slc35h1, Slc36a1, Slc36a4, Slc37a1, Slc37a3, Slc37a4, Slc38a1, Slc38a10, Slc38a12, Slc38a2, Slc38a6, Slc38a7, Slc38a9, Slc39a1, Slc39a10, Slc39a11, Slc39a13, Slc39a14, Slc39a3, Slc39a6, Slc39a7, Slc39a9, Slc3a2, Slc41a2, Slc41a3,
Slc43a1, Slc43a2, Slc43a3, Slc44a1, Slc44a2, Slc44a3, Slc45a3, Slc45a4, Slc46a1, Slc46a3, Slc47a1, Slc48a1, Slc49a3, Slc4a2, Slc4a3, Slc4a4, Slc4a7, Slc4a8, Slc50a1, Slc52a2, Slc52a3, Slc5a1, Slc5a11, Slc5a3, Slc5a5,
Slc5a6, Slc5a9, Slc60a2a, Slc60a2b, Slc61a1, Slc66a1, Slc66a2, Slc66a3, Slc67a1, Slc67a2, Slc68a1, Slc68a2, Slc6a12, Slc6a15, Slc6a16, Slc6a21, Slc6a6, Slc6a8, Slc71a2, Slc72a1, Slc75a1, Slc7a1, Slc7a11, Slc7a2, Slc7a4,
Slc7a5, Slc7a6, Slc7a7, Slc7a8, Slc8b1, Slc9a1, Slc9a2, Slc9a5, Slc9a7, Slc9a8, Slc9d1, Slco2a1, Slco2b1, Slco3a1, Slco4c1, Slco5a1, Slf1, Slf2, Slfn2, Slfn5, Slirp, Slk, Slmap, Slpi, Sltm,
Slu7, Slx1b, Slx4, Slx4ip, Slx9, Smad1, Smad2, Smad3, Smad4, Smad5, Smad6, Smad7, Smap1, Smap2, Smarca4, Smarca5, Smarcad1, Smarcal1, Smarcb1, Smarcc1, Smarcc2, Smarcd1, Smarcd2, Smarcd3, Smarce1,
Smc2, Smc4, Smc6, Smchd1, Smco4, Smcr8, Smdt1, Smg1, Smg5, Smg6, Smg7, Smg8, Smg9, Smim1, Smim10l1, Smim11, Smim12, Smim13, Smim14, Smim26, Smim3, Smim30, Smim31, Smim33, Smim35,
Smim8, Smndc1, Smo, Smoc2, Smox, Smpd1, Smpd2, Smpd3, Smpd4, Smpdl3b, Smtn, Smtnl2, Smu1, Smurf1, Smurf2, Smyd1, Smyd2, Smyd3, Smyd5, Snai1, Snai3, Snap23, Snap29, Snap47, Snapc1,
Snapc2, Snapc3, Snapc4, Snapc5, Snapin, Snd1, Sned1, Snhg11, Snhg16, Snip1, Snrk, Snrnp200, Snrnp25, Snrnp27, Snrnp35, Snrnp40, Snrnp48, Snrnp70, Snrpa, Snrpa1, Snrpb, Snrpb2, Snrpc, Snrpd1, Snrpd3,
Snrpe, Snrpf, Snrpg, Snta1, Sntb1, Sntb2, Sntg2, Snu13, Snupn, Snw1, Snx1, Snx10, Snx11, Snx12, Snx13, Snx14, Snx15, Snx16, Snx17, Snx18, Snx19, Snx21, Snx24, Snx25, Snx27,
Snx29, Snx3, Snx30, Snx32, Snx33, Snx4, Snx5, Snx6, Snx7, Snx8, Snx9, Soat1, Socs1, Socs2, Socs3, Socs5, Socs6, Socs7, Sod1, Sod2, Sod3, Son, Sorbs1, Sorbs2, Sorbs3,
Sorcs2, Sord, Sorl1, Sort1, Sos1, Sos2, Sowahb, Sowahc, Sox10, Sox12, Sox15, Sox17, Sox18, Sox30, Sox4, Sox9, Sp1, Sp3, Sp4, Sp5, Spa17, Spaar, Spaca6, Spaca7b, Spag5,
Spag7, Spag9, Sparc, Sparcl1, Spart, Spast, Spata1, Spata17, Spata2, Spata20, Spata24, Spata2l, Spata33, Spata4, Spata6, Spata6l, Spata7, Spats2, Spc24, Spc25, Spcs1, Spcs2, Spcs3, Spdl1, Spdya,
Spdye4b, Specc1, Specc1l, Spef1, Spef1l, Speg, Spg11, Spg21, Spg7, Sphk1, Sphk2, Sphkap, Spidr, Spin1, Spin4, Spindoc, Spink1, Spink10, Spink13, Spink4, Spink8, Spint2, Spint3, Spire1, Spmip7,
Spns1, Spns2, Spon1, Spop, Spopl, Spout1, Spp2, Sppl2a, Sppl2b, Sppl3, Spr, Spred1, Spred2, Spring1, Sprr1a, Sprr2g, Sprtn, Spry1, Spry2, Spry4, Spryd3, Spryd4, Spryd7, Spsb1, Spsb2,
Spsb3, Spsb4, Sptan1, Sptb, Sptbn1, Sptbn2, Sptbn4, Sptlc1, Sptlc2, Sptlc3, Sptssa, Sptssb, Spty2d1, Sqle, Sqor, Sqstm1, Sra1, Src, Srcap, Srcin1, Srd5a1, Srd5a3, Srebf1, Srebf2, Srek1ip1,
Srfbp1, Srgap1, Srgap3, Srgn, Sri, Srm, Srp14, Srp19, Srp68, Srp9, Srpk1, Srpk2, Srpk3, Srpra, Srprb, Srpx2, Srr, Srrd, Srrm1, Srrm2, Srrm3, Srrt, Srsf1, Srsf10, Srsf11,
Srsf2, Srsf3, Srsf4, Srsf5, Srsf6, Srsf7, Srsf9, Ss18, Ss18l2, Ssb, Ssbp1, Ssbp2, Ssbp3, Ssc4d, Ssc5d, Ssh2, Ssh3, Ssmem1, Ssna1, Sspo, Ssr1, Ssr2, Ssr3, Ssr4, Ssrp1,
Ssu2, Ssu72, Ssx2ip, St13, St14, St3gal3, St3gal5, St3gal6, St6gal1, St6galnac2, St6galnac6, St7, St7l, St8sia1, St8sia4, Stab1, Stab2, Stac2, Stag1, Stag2, Stag3, Stambp, Stap1, Stap2, Star,
Stard10, Stard3, Stard3nl, Stard5, Stard7, Stard8, Stard9, Stat3, Stat5a, Stat5b, Stat6, Stau1, Stau2, Stbd1, Stc2, Steap1, Steap2, Steap3, Steap4, Stil, Stim1, Stim2, Stimate, Stip1, Stk10,
Stk11, Stk11ip, Stk16, Stk17b, Stk25, Stk26, Stk3, Stk32c, Stk33, Stk35, Stk36, Stk38, Stk38l, Stk4, Stk40, Stkld1, Stmn1, Stmnd1, Stn1, Stom, Stoml1, Stoml2, Ston1, Ston2, Stpg1,
Stpg2, Strada, Stradb, Strbp, Strip1, Strn3, Strn4, Stt3a, Stt3b, Stub1, Stum, Stx11, Stx12, Stx16, Stx17, Stx18, Stx19, Stx1a, Stx2, Stx4a, Stx5a, Stx6, Stx7, Stx8, Stxbp1,
Stxbp2, Stxbp3, Stxbp5, Stxbp5l, Stxbp6, Styk1, Styx, Sub1, Sucla2, Suclg1, Suco, Suds3, Sufu, Sugct, Sugp1, Sugp2, Sugt1, Sulf1, Sulf2, Sult1a1, Sult1d1, Sult2b1, Sumf1, Sumf2, Sumo1,
Sumo2, Sumo3, Sun1, Sun2, Suox, Supt16, Supt20, Supt3, Supt4a, Supt5, Supt6, Supv3l1, Surf1, Surf2, Surf4, Surf6, Susd1, Susd4, Susd6, Suv39h1, Suv39h2, Suz12, Sv2c, Sval2, Svil,
Svip, Svop, Swap70, Swi5, Swsap1, Swt1, Syce2, Syde2, Syf2, Syk, Sympk, Syn3, Syncrip, Syne2, Syne3, Syne4, Syngr1, Syngr2, Syngr4, Synj1, Synj2, Synj2bp, Synm, Synpo, Synpo2,
Synrg, Syp, Sypl1, Sys1, Syt12, Syt3, Syt7, Syt8, Sytl3, Szrd1, Szt2, Tab1, Tab2, Tab3, Tacc1, Tacc2, Tacc3, Taco1, Tacstd2, Tada1, Tada2a, Tada2b, Tada3, Taf1, Taf10,
Taf11, Taf12, Taf13, Taf15, Taf1a, Taf1b, Taf1c, Taf1d, Taf3, Taf4, Taf4b, Taf5, Taf5l, Taf6, Taf6l, Taf7, Taf8, Taf9, Tafa5, Tagln2, Tal1, Taldo1, Tanc1, Tanc2, Tango2,
Tango6, Tank, Taok1, Taok2, Taok3, Tap2, Tapbp, Tapt1, Tarbp1, Tarbp2, Tars1, Tars2, Tas1r1, Tasor, Tasor2, Tasp1, Tatdn1, Tatdn2, Tatdn3, Tax1bp1, Taz, Tbata, Tbc1d1, Tbc1d10a, Tbc1d10b,
Tbc1d13, Tbc1d14, Tbc1d15, Tbc1d16, Tbc1d17, Tbc1d19, Tbc1d2, Tbc1d20, Tbc1d22a, Tbc1d22b, Tbc1d23, Tbc1d24, Tbc1d2b, Tbc1d30, Tbc1d31, Tbc1d32, Tbc1d4, Tbc1d5, Tbc1d7, Tbc1d8, Tbc1d9, Tbc1d9b, Tbca, Tbcb, Tbcc,
Tbccd1, Tbcd, Tbce, Tbcel, Tbck, Tbk1, Tbl1x, Tbl1xr1, Tbl2, Tbl3, Tbp, Tbrg1, Tbrg4, Tbx15, Tbx20, Tbx3, Tbxas1, Tcaf1, Tcaf2, Tcaim, Tcam1, Tcea1, Tcea2, Tceal9, Tceanc,
Tceanc2, Tcf12, Tcf15, Tcf19, Tcf21, Tcf25, Tcf3, Tcf4, Tcf7, Tcf7l2, Tchp, Tcim, Tcirg1, Tcn2, Tcof1, Tcp1, Tcp11l2, Tcta, Tcte2, Tctn1, Tdg, Tdo2, Tdp1, Tdp2, Tdrd3,
Tdrd7, Tdrkh, Tdrp, Tead2, Tec, Tecpr1, Tecpr2, Tecr, Tectb, Tedc1, Tedc2, Teddm1b, Tef, Tefm, Tekt1, Telo2, Ten1, Tenm4, Tent2, Tent4a, Tent4b, Tent5a, Tent5b, Tent5c, Tent5d,
Tepsin, Terf1, Terf2, Terf2ip, Tes, Tesk1, Tesk2, Tet1, Tet2, Tet3, Tex10, Tex14, Tex15, Tex2, Tex26, Tex261, Tex264, Tex30, Tex9, Tfam, Tfap2b, Tfap2c, Tfap4, Tfb2m, Tfcp2,
Tfcp2l1, Tfdp1, Tfdp2, Tfe3, Tfeb, Tfg, Tfip11, Tfpt, Tfrc, Tg, Tgds, Tgfb1, Tgfb1i1, Tgfb2, Tgfb3, Tgfbi, Tgfbr1, Tgfbr2, Tgfbr3, Tgfbrap1, Tgif1, Tgm1, Tgs1, Tgtp1, Tgtp2,
Tha1, Thada, Thap1, Thap11, Thap2, Thap3, Thap4, Thap7, Thbd, Thbs1, Thbs2, Thbs3, Thbs4, Them4, Them5, Them6, Thg1l, Thnsl1, Thoc1, Thoc2, Thoc2l, Thoc3, Thoc6, Thop1, Thra,
Thrap3, Thrb, Thrsp, Thsd1, Thsd4, Thsd7a, Thumpd1, Thumpd2, Thumpd3, Thyn1, Tia1, Tial1, Tiam1, Ticam1, Ticrr, Tifa, Tigar, Tigd2, Tigd3, Tigd5, Tigit, Timcc, Timd2, Timeless, Timm10,
Timm13, Timm17a, Timm17b, Timm22, Timm23, Timm29, Timm44, Timm50, Timm8b, Timm9, Timmdc1, Timp1, Timp3, Tinagl1, Tinf2, Tiparp, Tipin, Tiprl, Tirap, Tjap1, Tjp1, Tjp2, Tjp3, Tk1, Tk2,
Tkt, Tlcd1, Tlcd2, Tlcd3a, Tlcd3b, Tlcd4, Tle1, Tle2, Tle3, Tle4, Tle6, Tlk1, Tlk2, Tll2, Tln1, Tlnrd1, Tlr1, Tlr3, Tlr4, Tlx3, Tm2d1, Tm2d3, Tm4sf1, Tm4sf4, Tm6sf1,
Tm7sf2, Tm9sf1, Tm9sf2, Tm9sf3, Tm9sf4, Tma16, Tma7, Tmbim1, Tmbim4, Tmbim6, Tmc3, Tmc4, Tmc5, Tmc6, Tmc8, Tmcc1, Tmcc2, Tmcc3, Tmco4, Tmco6, Tmed1, Tmed10, Tmed2, Tmed3, Tmed4,
Tmed5, Tmed7, Tmed9, Tmem100, Tmem101, Tmem102, Tmem106b, Tmem106c, Tmem107, Tmem109, Tmem11, Tmem115, Tmem116, Tmem120a, Tmem120b, Tmem123, Tmem125, Tmem126a, Tmem126b, Tmem127, Tmem128, Tmem129, Tmem131, Tmem132a, Tmem135,
Tmem138, Tmem139, Tmem140, Tmem141, Tmem143, Tmem144, Tmem147, Tmem14a, Tmem14c, Tmem150a, Tmem151a, Tmem154, Tmem160, Tmem161a, Tmem161b, Tmem164, Tmem165, Tmem167, Tmem167b, Tmem168, Tmem169, Tmem170, Tmem170b, Tmem175, Tmem176a,
Tmem176b, Tmem177, Tmem179b, Tmem18, Tmem182, Tmem183a, Tmem184a, Tmem184b, Tmem184c, Tmem185a, Tmem186, Tmem19, Tmem191, Tmem192, Tmem198, Tmem198b, Tmem200b, Tmem201, Tmem203, Tmem204, Tmem205, Tmem208, Tmem209, Tmem212, Tmem214,
Tmem216, Tmem217, Tmem219, Tmem220, Tmem222, Tmem223, Tmem229a, Tmem229b, Tmem230, Tmem231, Tmem232, Tmem237, Tmem238, Tmem238l, Tmem240, Tmem242, Tmem243, Tmem245, Tmem248, Tmem25, Tmem256, Tmem258, Tmem259, Tmem260, Tmem263,
Tmem265, Tmem266, Tmem267, Tmem270, Tmem33, Tmem35b, Tmem38b, Tmem39a, Tmem39b, Tmem40, Tmem41a, Tmem41b, Tmem42, Tmem43, Tmem45a, Tmem50a, Tmem50b, Tmem51, Tmem53, Tmem59, Tmem60, Tmem62, Tmem63a, Tmem63b, Tmem64,
Tmem65, Tmem67, Tmem68, Tmem69, Tmem70, Tmem79, Tmem80, Tmem82, Tmem86a, Tmem87a, Tmem87b, Tmem88, Tmem8b, Tmem9, Tmem94, Tmem97, Tmf1, Tmie, Tmod1, Tmod2, Tmod3, Tmpo, Tmprss2, Tmprss4, Tmsb10,
Tmsb4x, Tmt1a, Tmtc2, Tmtc3, Tmtc4, Tmub1, Tmub2, Tmx1, Tmx3, Tmx4, Tnc, Tnf, Tnfaip1, Tnfaip2, Tnfaip3, Tnfaip6, Tnfaip8, Tnfaip8l1, Tnfrsf11b, Tnfrsf12a, Tnfrsf14, Tnfrsf1a, Tnfrsf1b, Tnfrsf21, Tnfrsf22,
Tnfrsf23, Tnfrsf26, Tnfrsf9, Tnfsf13, Tnfsf18, Tnik, Tnip1, Tnip2, Tnip3, Tnk1, Tnk2, Tnks, Tnks2, Tnnc1, Tnni1, Tnni3, Tnnt1, Tnpo1, Tnpo2, Tnpo3, Tnrc18, Tnrc6a, Tnrc6b, Tnrc6c, Tns1,
Tns2, Tns3, Tns4, Tob1, Tob2, Toe1, Togaram1, Togaram2, Tollip, Tom1, Tom1l1, Tom1l2, Tomm20, Tomm20l, Tomm22, Tomm34, Tomm40, Tomm40l, Tomm5, Tomm6, Tomm7, Tomm70a, Tomt, Top1, Top1mt,
Top2b, Top3a, Top3b, Top6bl, Topbp1, Topors, Toporsl, Tor1a, Tor1aip1, Tor1aip2, Tor1b, Tor2a, Tor3a, Tox2, Tox4, Tp63, Tpbg, Tpcn1, Tpcn2, Tpd52, Tpd52l1, Tpd52l2, Tpgs2, Tph1, Tpi1,
Tpk1, Tpm1, Tpm2, Tpm3, Tpmt, Tpp1, Tpp2, Tppp, Tppp3, Tpr, Tpra1, Tprg1l, Tprkb, Tprn, Tpst1, Tpst2, Tpt1, Tpx2, Tra2a, Tra2b, Trabd, Trabd2b, Tradd, Traf1, Traf3,
Traf3ip2, Traf5, Traf6, Traf7, Trafd1, Traip, Trak2, Tram1, Trank1, Trap1, Trappc1, Trappc10, Trappc11, Trappc12, Trappc13, Trappc14, Trappc2, Trappc2b, Trappc2l, Trappc3, Trappc3l, Trappc6a, Trappc6b, Trappc8, Trappc9,
Trbj2-3, Trbj2-4, Trbj2-5, Trbj2-7, Trbv13-3, Trbv2, Trbv3, Trbv31, Trdj2, Treh, Trex1, Trex2, Triap1, Trib1, Trib2, Trib3, Tril, Trim11, Trim12c, Trim13, Trim14, Trim16, Trim17, Trim2, Trim21,
Trim23, Trim24, Trim25, Trim26, Trim28, Trim3, Trim30a, Trim34a, Trim35, Trim36, Trim37, Trim39, Trim41, Trim44, Trim45, Trim46, Trim47, Trim52, Trim56, Trim59, Trim6, Trim63, Trim65, Trim66, Trim68,
Trim69, Trim7, Trim8, Triml1, Trio, Triobp, Trip10, Trip11, Trip12, Trip4, Trip6, Triqk, Trir, Trit1, Trmo, Trmt1, Trmt10a, Trmt10b, Trmt10c, Trmt11, Trmt112, Trmt13, Trmt1l, Trmt2a, Trmt2b,
Trmt44, Trmt5, Trmt6, Trmt61a, Trmt9b, Trmu, Trnau1ap, Trnp1, Trnt1, Troap, Trp53, Trp53bp1, Trp53bp2, Trp53i11, Trp53i13, Trp53inp1, Trp53inp2, Trp53rka, Trp53rkb, Trpc4ap, Trpc5, Trpm1, Trpm2, Trpm4, Trpm5,
Trpm7, Trpm8, Trps1, Trpt1, Trpv4, Trrap, Trub1, Trub2, Tsc1, Tsc22d1, Tsc22d2, Tsc22d3, Tsc22d4, Tsen15, Tsen2, Tsen34, Tsen54, Tsfm, Tsg101, Tsga10, Tshz1, Tshz2, Tsku, Tsn, Tsnax,
Tsnaxip1, Tspan1, Tspan11, Tspan13, Tspan14, Tspan15, Tspan17, Tspan18, Tspan2, Tspan3, Tspan31, Tspan33, Tspan4, Tspan5, Tspan6, Tspan9, Tspo, Tspyl1, Tspyl2, Tspyl4, Tsr1, Tsr2, Tsr3, Tssc4, Tssk6,
Tst, Tstd3, Ttc1, Ttc12, Ttc13, Ttc14, Ttc16, Ttc17, Ttc19, Ttc21a, Ttc21b, Ttc22, Ttc23, Ttc27, Ttc28, Ttc3, Ttc33, Ttc38, Ttc39a, Ttc39b, Ttc39c, Ttc39d, Ttc4, Ttc41, Ttc5,
Ttc7, Ttc8, Ttc9, Ttc9c, Ttf1, Tti1, Tti2, Ttk, Ttll1, Ttll10, Ttll11, Ttll12, Ttll13, Ttll4, Ttll5, Ttll7, Ttll9, Ttpal, Ttr, Ttyh2, Ttyh3, Tuba1a, Tuba1b, Tuba1c, Tuba4a,
Tuba8, Tubb2a, Tubb2b, Tubb3, Tubb4b, Tubb5, Tubb6, Tubd1, Tube1, Tubg1, Tubg2, Tubgcp2, Tubgcp3, Tubgcp5, Tubgcp6, Tufm, Tulp3, Tulp4, Tusc1, Tusc2, Tut1, Tut4, Tut7, Tvp23b, Twf1,
Twf2, Twist1, Twnk, Twsg1, Txlna, Txlnb, Txlng, Txn1, Txn2, Txndc11, Txndc12, Txndc15, Txndc16, Txndc17, Txndc2, Txndc5, Txndc9, Txnip, Txnl1, Txnl4b, Txnrd1, Txnrd2, Tyro3, Tyrobp, Tysnd1,
Tyw1, Tyw2, Tyw3, Tyw5, Tzmp1, U2af1, U2af2, U2surp, Uaca, Uap1, Uap1l1, Uba1, Uba2, Uba3, Uba5, Uba52, Uba7, Ubac1, Ubac2, Ubald1, Ubald2, Ubap2, Ubap2l, Ubash3a, Ubash3b,
Ubb, Ubc, Ubd, Ube2a, Ube2b, Ube2c, Ube2d2a, Ube2d3, Ube2e1, Ube2e2, Ube2e3, Ube2f, Ube2g1, Ube2g2, Ube2h, Ube2i, Ube2j1, Ube2j2, Ube2k, Ube2l6, Ube2m, Ube2n, Ube2q1, Ube2q2, Ube2ql1,
Ube2r2, Ube2s, Ube2t, Ube2v1, Ube2v2, Ube2w, Ube2z, Ube3a, Ube3b, Ube3c, Ube3d, Ube4a, Ube4b, Ubfd1, Ubiad1, Ubl3, Ubl4a, Ubl5, Ubl7, Ublcp1, Ubn1, Ubn2, Ubox5, Ubp1, Ubqln1,
Ubqln2, Ubqln4, Ubr1, Ubr2, Ubr3, Ubr4, Ubr5, Ubr7, Ubtd1, Ubxn1, Ubxn10, Ubxn11, Ubxn2a, Ubxn2b, Ubxn4, Ubxn6, Ubxn7, Ubxn8, Uchl1, Uchl3, Uchl5, Uck1, Uck2, Uckl1, Ucp2,
Uevld, Ufc1, Ufl1, Ufsp1, Ufsp2, Ugdh, Uggt1, Uggt2, Ugp2, Ugt1a1, Ugt1a6a, Ugt1a6b, Ugt2a2, Uhmk1, Uhrf1, Uhrf2, Ulk1, Ulk2, Umad1, Umps, Unc119, Unc119b, Unc13a, Unc13b, Unc13d,
Unc45a, Unc50, Unc5b, Unc5cl, Unc5d, Unc79, Unc93b1, Unk, Unkl, Uox, Upf1, Upf2, Upf3b, Upk1b, Upk2, Upk3a, Upk3bl, Upp2, Uprt, Uqcc1, Uqcc2, Uqcc3, Uqcc4, Uqcc6, Uqcr10,
Uqcr11, Uqcrb, Uqcrc1, Uqcrc2, Uqcrfs1, Uqcrh, Uqcrq, Urah, Urb1, Urb2, Urgcp, Uri1, Urm1, Urod, Uros, Usb1, Use1, Usf1, Usf2, Usf3, Ush1g, Uso1, Usp1, Usp10, Usp12,
Usp14, Usp15, Usp16, Usp18, Usp19, Usp2, Usp20, Usp21, Usp22, Usp24, Usp25, Usp28, Usp3, Usp30, Usp31, Usp32, Usp33, Usp34, Usp35, Usp36, Usp37, Usp38, Usp39, Usp4, Usp42,
Usp43, Usp45, Usp46, Usp47, Usp48, Usp49, Usp5, Usp53, Usp54, Usp9x, Uspl1, Ust, Utp11, Utp14a, Utp14b, Utp15, Utp18, Utp20, Utp23, Utp25, Utp3, Utp4, Utp6, Uvrag, Uvssa,
Uxs1, Vac14, Vamp1, Vamp2, Vamp3, Vamp4, Vamp8, Vangl1, Vangl2, Vapa, Vapb, Vars2, Vash2, Vasn, Vasp, Vat1, Vav2, Vcan, Vcf1, Vcf2, Vcl, Vcp, Vcpip1, Vcpkmt, Vdac1,
Vdac2, Vdac3, Vdr, Vegfa, Vegfb, Vegfd, Vezf1, Vezt, Vgf, Vgll1, Vgll3, Vgll4, Vhl, Vill, Vim, Vipas39, Vipr1, Virma, Vit, Vkorc1, Vkorc1l1, Vma12, Vma21, Vma22, Vmac,
Vmn1r202, Vmn1r4, Vmp1, Vnn1, Vnn3, Vpreb1a, Vps11, Vps13a, Vps13c, Vps13d, Vps16, Vps25, Vps26a, Vps26b, Vps26c, Vps28, Vps29, Vps33a, Vps33b, Vps35l, Vps36, Vps37a, Vps37b, Vps37c, Vps37d,
Vps39, Vps41, Vps45, Vps4a, Vps4b, Vps50, Vps51, Vps52, Vps53, Vps54, Vps72, Vps8, Vps9d1, Vrk1, Vrk2, Vrk3, Vsig10, Vsir, Vstm4, Vstm5, Vta1, Vtcn1, Vti1a, Vti1b, Vwa1,
Vwa2, Vwa3b, Vwa5a, Vwa8, Vwf, Wac, Wapl, Wars1, Wars2, Wasf1, Wasf2, Washc1, Washc3, Washc4, Washc5, Wasl, Wbp1, Wbp11, Wbp1l, Wbp2, Wbp4, Wdcp, Wdfy1, Wdfy2, Wdfy3,
Wdhd1, Wdpcp, Wdr1, Wdr11, Wdr12, Wdr13, Wdr17, Wdr18, Wdr19, Wdr24, Wdr25, Wdr3, Wdr31, Wdr33, Wdr35, Wdr36, Wdr37, Wdr38, Wdr4, Wdr41, Wdr43, Wdr44, Wdr45, Wdr45b, Wdr47,
Wdr48, Wdr5, Wdr53, Wdr55, Wdr59, Wdr5b, Wdr6, Wdr62, Wdr70, Wdr73, Wdr74, Wdr75, Wdr76, Wdr77, Wdr81, Wdr82, Wdr83, Wdr89, Wdr90, Wdr91, Wdr93, Wdr95, Wdsub1, Wdtc1, Wee1,
Wfdc11, Wfdc15b, Wfdc18, Wfdc2, Wfdc3, Wfdc5, Wfdc6a, Wfikkn1, Wfs1, Whamm, Wipf1, Wipf2, Wipf3, Wipi1, Wipi2, Wiz, Wls, Wnk1, Wnk2, Wnk4, Wnt1, Wnt11, Wnt2, Wnt2b, Wnt4,
Wnt5a, Wnt5b, Wnt7b, Wrap53, Wrap73, Wrn, Wrnip1, Wsb1, Wsb2, Wscd2, Wtap, Wtip, Wwc1, Wwc2, Wwox, Wwp1, Wwtr1, Xab2, Xaf1, Xbp1, Xdh, Xiap, Xirp1, Xkr6, Xkr8,
Xndc1, Xntrpc, Xpc, Xpnpep1, Xpnpep2, Xpnpep3, Xpo1, Xpo4, Xpo5, Xpo6, Xpo7, Xpot, Xrcc1, Xrcc2, Xrcc3, Xrcc4, Xrcc5, Xrcc6, Xrn1, Xrn2, Xrra1, Xtbd1, Xxylt1, Xylt2, Yae1d1,
Yaf2, Yap1, Yars1, Yars2, Ybx1, Ybx3, Ydjc, Yeats2, Yeats4, Yes1, Yif1a, Yif1b, Yipf1, Yipf2, Yipf3, Yipf4, Yipf5, Yipf6, Yipf7, Yjefn3, Yju2, Yju2b, Ykt6, Ylpm1, Yme1l1,
Yod1, Ypel1, Ypel2, Ypel3, Ypel4, Ypel5, Yrdc, Ythdc1, Ythdf1, Ythdf2, Ythdf3, Ywhab, Ywhae, Ywhah, Ywhaq, Ywhaz, Yy1, Zbed3, Zbed4, Zbed6, Zbp1, Zbtb1, Zbtb10, Zbtb11, Zbtb12,
Zbtb14, Zbtb16, Zbtb17, Zbtb18, Zbtb20, Zbtb22, Zbtb24, Zbtb25, Zbtb26, Zbtb3, Zbtb33, Zbtb34, Zbtb35, Zbtb37, Zbtb38, Zbtb39, Zbtb40, Zbtb43, Zbtb44, Zbtb45, Zbtb46, Zbtb48, Zbtb49, Zbtb6, Zbtb7a,
Zbtb7b, Zbtb8os, Zbtb9, Zc2hc1a, Zc3h10, Zc3h11a, Zc3h12a, Zc3h12c, Zc3h12d, Zc3h13, Zc3h14, Zc3h15, Zc3h18, Zc3h3, Zc3h4, Zc3h6, Zc3h7a, Zc3h8, Zc3hc1, Zc4h2, Zcchc10, Zcchc14, Zcchc17, Zcchc2, Zcchc24,
Zcchc3, Zcchc4, Zcchc7, Zcchc8, Zcchc9, Zcrb1, Zcwpw1, Zdhhc12, Zdhhc13, Zdhhc14, Zdhhc16, Zdhhc18, Zdhhc2, Zdhhc21, Zdhhc23, Zdhhc24, Zdhhc3, Zdhhc4, Zdhhc5, Zdhhc6, Zdhhc7, Zdhhc8, Zdhhc9, Zeb1, Zeb2,
Zer1, Zfand1, Zfand2a, Zfand3, Zfand4, Zfand5, Zfand6, Zfas1, Zfat, Zfc3h1, Zfhx2, Zfp1, Zfp1006, Zfp101, Zfp105, Zfp106, Zfp11, Zfp110, Zfp111, Zfp112, Zfp113, Zfp119a, Zfp12, Zfp120, Zfp128,
Zfp13, Zfp142, Zfp143, Zfp146, Zfp148, Zfp157, Zfp169, Zfp174, Zfp180, Zfp182, Zfp184, Zfp189, Zfp2, Zfp202, Zfp207, Zfp213, Zfp217, Zfp219, Zfp229, Zfp235, Zfp236, Zfp24, Zfp248, Zfp251, Zfp260,
Zfp263, Zfp266, Zfp267, Zfp27, Zfp273, Zfp275, Zfp276, Zfp277, Zfp28, Zfp280b, Zfp280c, Zfp280d, Zfp281, Zfp282, Zfp292, Zfp296, Zfp30, Zfp316, Zfp318, Zfp319, Zfp322a, Zfp324, Zfp326, Zfp329, Zfp334,
Zfp335, Zfp346, Zfp35, Zfp354a, Zfp354b, Zfp354c, Zfp36, Zfp365, Zfp367, Zfp369, Zfp36l1, Zfp36l2, Zfp382, Zfp383, Zfp384, Zfp385b, Zfp386, Zfp39, Zfp395, Zfp397, Zfp398, Zfp40, Zfp407, Zfp408, Zfp41,
Zfp410, Zfp414, Zfp418, Zfp420, Zfp438, Zfp444, Zfp446, Zfp451, Zfp454, Zfp457, Zfp458, Zfp46, Zfp462, Zfp467, Zfp472, Zfp473, Zfp493, Zfp503, Zfp507, Zfp51, Zfp511, Zfp512, Zfp512b, Zfp513, Zfp518a,
Zfp521, Zfp524, Zfp526, Zfp532, Zfp54, Zfp553, Zfp558, Zfp560, Zfp563, Zfp566, Zfp568, Zfp574, Zfp575, Zfp579, Zfp58, Zfp583, Zfp592, Zfp593, Zfp595, Zfp597, Zfp598, Zfp599, Zfp60, Zfp605, Zfp607b,
Zfp609, Zfp61, Zfp617, Zfp62, Zfp622, Zfp623, Zfp629, Zfp637, Zfp638, Zfp639, Zfp64, Zfp644, Zfp646, Zfp65, Zfp652, Zfp653, Zfp655, Zfp661, Zfp663, Zfp664, Zfp667, Zfp668, Zfp672, Zfp68, Zfp687,
Zfp688, Zfp69, Zfp691, Zfp692, Zfp697, Zfp7, Zfp703, Zfp704, Zfp706, Zfp707, Zfp708, Zfp709, Zfp712, Zfp715, Zfp719, Zfp729a, Zfp729b, Zfp738, Zfp740, Zfp746, Zfp747, Zfp747l1, Zfp748, Zfp750, Zfp759,
Zfp760, Zfp763, Zfp764, Zfp764l1, Zfp770, Zfp771, Zfp777, Zfp784, Zfp786, Zfp787, Zfp788, Zfp790, Zfp791, Zfp799, Zfp800, Zfp809, Zfp81, Zfp810, Zfp82, Zfp821, Zfp825, Zfp827, Zfp830, Zfp839, Zfp846,
Zfp85, Zfp850, Zfp865, Zfp866, Zfp867, Zfp87, Zfp871, Zfp872, Zfp874b, Zfp882, Zfp9, Zfp91, Zfp93, Zfp933, Zfp935, Zfp938, Zfp94, Zfp940, Zfp942, Zfp943, Zfp945, Zfp946, Zfp948, Zfp949, Zfp950,
Zfp952, Zfp953, Zfp954, Zfp956, Zfp958, Zfp959, Zfp960, Zfp961, Zfp963, Zfp974, Zfp975, Zfp994, Zfpl1, Zfpm1, Zfx, Zfyve1, Zfyve16, Zfyve19, Zfyve26, Zfyve27, Zfyve28, Zfyve9, Zgpat, Zgrf1, Zhx1,
Zhx2, Zhx3, Zic4, Zik1, Zim1, Zkscan1, Zkscan14, Zkscan17, Zkscan3, Zkscan4, Zkscan5, Zkscan6, Zkscan8, Zmat1, Zmat2, Zmat5, Zmiz1, Zmiz2, Zmpste24, Zmym1, Zmym2, Zmym3, Zmym4, Zmym5, Zmym6
